Organism: Homo sapiens
Source: ENCODE eCLIP, as collected in the RBP Gene Set Collection v1.0
Content: genes whose RNA carries reproducible eCLIP peaks of the protein in the named cell line

Bound RNAs (1526):
AAMP, AARS1, AASDHPPT, ABCE1, ABCF2, ABCF2-H2BK1, ABHD14B, ABHD16A, ABO, ABRAXAS1, ABTB2, ACADM, ACADVL, ACAT1, ACBD3, ACLY, ACO1, ACO2, ACOT7, ACOT9, ACP1, ACSL1, ACSM3, ACSS2, ACTB,
ACTG1, ACTN4, ACTR10, ACTR1A, ACTR2, ACTR3, ACYP1, ADAMTSL4, ADD1, ADD2, ADH5, ADI1, AGRN, AHCY, AHCYL1, AHNAK, AIFM1, AK2, AK3, AK6, AKR1C1, AKR7A2, AKT1, ALAS2, ALDH18A1,
ALDH1A2, ALDH2, ALDH9A1, ALDOA, ALDOC, ALYREF, AMFR, ANAPC11, ANAPC4, ANAPC5, ANAPC7, ANK1, ANP32A, ANP32B, ANXA1, ANXA2, ANXA7, AP1M1, AP2A1, AP2A2, AP2B1, AP2M1, AP2S1, AP3M1, AP3S1,
APEX1, APLP2, APMAP, APOLD1, AQR, ARCN1, ARF1, ARF4, ARF5, ARFGAP2, ARFGAP3, ARL1, ARL10, ARL6IP1, ARLN, ARNT, ARPC1B, ARPC2, ARPC3, ARPC4, ARPC4-TTLL3, ARPC5, ASNS, ATAD1, ATAD2,
ATF6B, ATIC, ATP1A1, ATP1B3, ATP5F1A, ATP5F1B, ATP5F1C, ATP5F1E, ATP5IF1, ATP5MC2, ATP5MC3, ATP5MG, ATP5MJ, ATP5PB, ATP5PO, ATP6AP1, ATP6AP2, ATP6V0B, ATP6V0C, ATP6V0D1, ATP6V1A, ATP6V1F, ATP6V1H, ATXN10, ATXN2,
AURKA, AURKB, B2M, B4GALNT4, B4GALT3, BABAM1, BAG6, BCAP31, BCAT1, BCCIP, BCL2L1, BCL2L12, BCR, BEX4, BIRC5, BLMH, BLOC1S5-TXNDC5, BLOC1S6, BLVRB, BMS1, BNIP3, BNIP3L, BRK1, BSG, BST2,
BUB3, BUD23, BZW2, C11orf98, C12orf57, C1QBP, C5orf34, C8orf33, CACYBP, CAD, CALM1, CALM2, CALM3, CALR, CALU, CAND1, CANX, CAP1, CAPN2, CAPNS1, CAPRIN1, CAPZA1, CAPZB, CARS1, CAT,
CBX3, CBX5, CCAR1, CCAR2, CCDC25, CCDC32, CCDC9, CCNA2, CCNB2, CCNG1, CCNI, CCPG1, CCT2, CCT3, CCT4, CCT5, CCT6A, CCT7, CCT8, CD63, CD81, CD99, CDC27, CDC45, CDK1,
CDK5RAP1, CDKN1C, CENPF, CENPH, CENPX, CETN2, CFDP1, CFH, CFL1, CHCHD10, CHCHD2, CHCHD3, CHD1L, CHD4, CHEK1, CHMP4B, CHMP5, CHORDC1, CHPT1, CHTF8, CHURC1, CHURC1-FNTB, CIAO2A, CIRBP, CISD2,
CKAP5, CKB, CKS1B, CKS2, CLASP2, CLEC3B, CLIC1, CLNS1A, CLPTM1L, CLTA, CLTC, CMAS, CMC2, CMSS1, CNBP, CNN2, CNOT1, CNOT11, CNOT8, COIL, COMMD6, COPA, COPB1, COPB2, COPG1,
COPG2, COPS2, COPS3, COPS7A, COPZ1, COQ8A, CORO1C, COX4I1, COX5A, COX5B, COX6A1, COX6B1, COX6C, COX7A2, COX7A2L, COX7C, COX8A, COXFA4, CPED1, CPNE3, CPOX, CPPED1, CPSF6, CREG1, CRIPT,
CRTAP, CRYM, CRYZ, CS, CSAG4, CSDE1, CSE1L, CSNK2A1, CSNK2A2, CTAG2, CTBP1, CTCFL, CTDSP2, CTH, CTNNA1, CTNNB1, CTPS1, CTSB, CTSD, CTSZ, CTTN, CUL4A, CUTA, CWC27, CYCS,
CYFIP1, CYRIB, DAD1, DAP, DAP3, DAPK1, DARS1, DAZAP1, DAZAP2, DBI, DCTN1, DCTN2, DCUN1D5, DDB1, DDIT4, DDOST, DDX1, DDX17, DDX18, DDX21, DDX3X, DDX46, DDX47, DDX5, DDX50,
DEK, DENR, DERPC, DGUOK, DHCR24, DHRS1, DHRS11, DHRS2, DHX15, DHX9, DIABLO, DIAPH1, DIMT1, DIP2A, DKC1, DLAT, DLD, DLGAP5, DLK1, DLST, DMAC1, DNAAF4-CCPG1, DNAAF5, DNAJA1, DNAJB11,
DNAJC12, DNAJC7, DNAJC8, DNM1L, DNMT1, DPH5, DPP7, DRG1, DROSHA, DSTN, DTD1, DUT, DYNC1H1, DYNC1I2, DYNC2LI1, DYNLL1, EBPL, ECH1, ECHS1, ECI1, ECPAS, EEF1A1, EEF1B2, EEF1E1, EEF1E1-BLOC1S5,
EEF1G, EEF2, EFTUD2, EGFL7, EI24, EIF1, EIF1B, EIF2A, EIF2AK1, EIF2B2, EIF2B5, EIF2S1, EIF2S2, EIF2S3, EIF3B, EIF3D, EIF3E, EIF3H, EIF3I, EIF3K, EIF3L, EIF3M, EIF4A1, EIF4A2, EIF4A3,
EIF4B, EIF4G1, EIF4G2, EIF4H, EIF5B, EIF6, ELAVL1, ELOVL5, EMC1, EMC3, EMC4, EMC7, EMD, EML2, ENO1, ENO2, ENY2, EPB41, EPB41L4A-AS1, EPCAM, EPHX2, EPRS1, ERG28, ERH, ERP29,
ESYT1, ESYT2, ETFA, EWSR1, EXOC2, EXOC4, EXOSC3, EXOSC7, EZR, F11R, FADS2, FAM117A, FAM162A, FAM209A, FANCD2, FANCI, FARSA, FASN, FBL, FBXO7, FCGR2A, FDFT1, FECH, FEN1, FEZ2,
FGFR3, FHL2, FHOD1, FKBP3, FKBP4, FKBP5, FLNA, FLNB, FLNC, FLOT1, FLOT2, FMC1-LUC7L2, FMO5, FNTA, FPGS, FSCN1, FSCN3, FUBP1, FURIN, FUS, G3BP1, GABARAP, GABARAPL2, GALNT2, GANAB,
GAR1, GARS1, GART, GAS5, GCLM, GCN1, GDI1, GDI2, GFM1, GFM2, GFPT1, GGCT, GHITM, GIHCG, GINS2, GLB1, GLO1, GLRX3, GLRX5, GLUL, GLYR1, GMNN, GMPR, GNAI3, GNAS,
GNB1, GNB2, GNPDA1, GORASP2, GOT1, GOT2, GPI, GPN1, GPX4, GRB10, GRHPR, GRK2, GRSF1, GSPT1, GSR, GSS, GSTM4, GTF2F2, GTF2H3, GTPBP4, GTPBP8, GTSF1, GUSB, GYPA, H1-10,
H2AC11, H2AC12, H2AC13, H2AC15, H2AC16, H2AC17, H2AC20, H2AC21, H2AC25, H2AC4, H2AC6, H2AC8, H2AX, H2AZ1, H2AZ2, H2BC21, H2BC4, H2BC5, H2BC7, H2BC8, H3-3B, H3C1, H3C12, H3C2, H3C4,
H4C1, H4C2, H4C5, H4C8, H4C9, HADH, HADHA, HADHB, HAT1, HAUS4, HBE1, HBG2, HBS1L, HCLS1, HDAC1, HDAC2, HDDC2, HEBP1, HEPH, HERC2, HERC4, HIBADH, HIGD2A, HINT1, HK1,
HK2, HMBS, HMCES, HMGB1, HMGB2, HMGCS1, HMGN1, HMMR, HNRNPA1, HNRNPA1L3, HNRNPA2B1, HNRNPA3, HNRNPAB, HNRNPC, HNRNPD, HNRNPDL, HNRNPF, HNRNPH1, HNRNPH3, HNRNPK, HNRNPM, HNRNPR, HNRNPU, HOOK2, HPCAL1,
HPF1, HPRT1, HSBP1, HSP90AA1, HSP90AB1, HSP90B1, HSPA1A, HSPA1B, HSPA4, HSPA4L, HSPA5, HSPA8, HSPA9, HSPD1, HSPG2, HSPH1, HTATIP2, HTATSF1, HUWE1, HYOU1, IARS1, IARS2, ICAM4, IDH2, IDH3A,
IDH3B, IDI1, IER3IP1, IGBP1, IGFBP4, IK, ILF2, ILF3, ILKAP, IMMP2L, IMMT, IMPDH2, INO80C, INSIG1, INTS10, INTS13, IPO11, IPO5, IPO7, IQGAP1, IRAK1, IVNS1ABP, IWS1, JAK1, JPT1,
JTB, JUP, KARS1, KDELR1, KDM1A, KDM1B, KDM3A, KDM5B, KHDRBS1, KIF2A, KIF2C, KIFAP3, KIFC3, KLHDC3, KLHL12, KLHL7, KNTC1, KPNA2, KPNA4, KPNB1, KRT19, KXD1, KYAT3, LAMA5, LAMP1,
LAP3, LAPTM4A, LAPTM4B, LAPTM5, LARS1, LASP1, LBHD1, LBR, LCP1, LDAF1, LDHA, LDHAP7, LDHB, LEPR, LETMD1, LIG1, LINC02980, LINC03021, LMAN2, LMNA, LMNB1, LMNB2, LRBA, LRPPRC, LRRC47,
LSM2, LSM3, LSM4, LSM5, LSM6, LSM8, LTA4H, LUC7L2, LYPLA1, LYPLA2, LYPLAL1, LYRM4, LYZ, MACROH2A1, MAD2L1, MAGEA1, MAGEA12, MAGEA3, MAGEA6, MAGEB2, MAGEC1, MAGEC2, MANF, MAP1LC3B, MAP2K1,
MAP4, MAPKAPK3, MAPRE1, MARCHF5, MARCHF6, MARCKSL1, MARS1, MATR3, MAX, MCCC2, MCFD2, MCM2, MCM3, MCM3AP, MCM4, MCM6, MCM7, MCTS1, MDH1, MDH2, MDN1, ME2, MED12, MED14, MED24,
METAP2, METTL17, MFN2, MFSD2B, MIB1, MICOS10, MICOS10-NBL1, MICU1, MIIP, MIR1244-1, MIR3667HG, MIS18A, MKRN1, MKRN2, MLH1, MMADHC, MMS19, MND1, MORF4L1, MORF4L2, MPC2, MPHOSPH6, MPLKIP, MPP1, MRFAP1,
MRPL10, MRPL11, MRPL12, MRPL13, MRPL15, MRPL18, MRPL28, MRPL30, MRPL33, MRPL47, MRPL51, MRPL58, MRPS16, MRPS18A, MRPS18B, MRPS18C, MRPS23, MRPS25, MRPS28, MRPS33, MRPS7, MRPS9, MSH2, MSI2, MSN,
MTA1, MTA2, MTCH1, MTCH2, MTHFD1, MTHFD1L, MTHFD2, MTREX, MTX2, MXD1, MYB, MYL12A, MYL6, MYL6B, NACA, NADK, NAE1, NAMPT, NAP1L1, NARS1, NARS2, NAT10, NBL1, NCAPD2, NCAPG2,
NCBP1, NCOA4, NDRG2, NDUFA1, NDUFA10, NDUFA5, NDUFA6, NDUFA8, NDUFAB1, NDUFAF8, NDUFB1, NDUFB11, NDUFB3, NDUFB5, NDUFB8, NDUFB9, NDUFC1, NDUFC2, NDUFC2-KCTD14, NDUFS2, NDUFS3, NDUFS5, NDUFS6, NDUFV1, NEDD8,
NEDD8-MDP1, NEK2, NEK9, NEU1, NFATC2IP, NGLY1, NGRN, NIPSNAP3A, NMD3, NME1, NME1-NME2, NME2, NMU, NNT, NOAZFP, NOC4L, NOL10, NOL11, NOLC1, NONO, NOP53, NOX1, NPC2, NPEPPS, NPM1,
NSA2, NSF, NSUN5, NTAQ1, NTPCR, NUB1, NUCB1, NUCKS1, NUCLEOLIN, NUDT16L1, NUP107, NUP133, NUP155, NUP205, NUP210, NUP214, NUP37, NUP43, NUP93, NUSAP1, OARD1, OAT, OAZ1, OCIAD1, ODC1,
OGFOD1, OPA1, OPLAH, ORC1, ORC4, ORMDL1, OS9, OSBPL9, OSTC, OSTF1, OXCT1, P4HA1, P4HB, PABPC4, PAICS, PAIP2, PAPSS1, PARK7, PARN, PARP1, PARVB, PBK, PCBP1, PCBP4, PCLAF,
PCMT1, PDCD10, PDCD2, PDCD4, PDCD6, PDCD6-AHRR, PDCD6IP, PDHA1, PDHB, PDHX, PDIA3, PDIA6, PDLIM1, PDS5A, PDXDC1, PEBP1, PEF1, PFDN5, PFKL, PFKM, PFKP, PFN1, PGD, PGGHG, PGK1,
PGRMC1, PHB1, PHB2, PHF6, PHKB, PI4KA, PIAS4, PICALM, PIEZO1, PIM1, PINK1-AS, PITHD1, PITPNB, PITRM1, PJA2, PKD1, PKLR, PKM, PLEKHJ1, PLIN2, PLOD3, PLP2, PLRG1, PLXND1, PMPCA,
PMPCB, POLA1, POLE3, POLR1D, POLR1H, POLR2A, POLR2B, POLR2C, POLR2G, POLR3K, POMP, PPA1, PPDPF, PPHLN1, PPIA, PPIB, PPID, PPIF, PPIG, PPM1F, PPM1G, PPME1, PPP1CA, PPP1CB, PPP1CC,
PPP2CA, PPP2CB, PPP2R2A, PPP5C, PPT1, PRAME, PRC1, PRDX1, PRDX2, PRDX3, PRDX6, PRKAR1A, PRKAR2B, PRKCB, PRKDC, PRMT1, PRMT5, PRPF38A, PRPF8, PRPS1, PRPS2, PRRC2A, PSAP, PSAT1, PSMA1,
PSMA2, PSMA4, PSMA5, PSMA6, PSMB1, PSMB2, PSMB3, PSMB4, PSMB5, PSMB7, PSMC6, PSMD1, PSMD10, PSMD12, PSMD13, PSMD14, PSMD2, PSMD3, PSMD4, PSMD7, PSMD9, PSME1, PSME4, PSMF1, PSMG1,
PTBP1, PTCD3, PTGES3, PTMA, PTP4A2, PTPRC, PTTG1, PYCR1, PYCR2, QARS1, QDPR, RAB10, RAB11A, RAB1A, RAB2A, RAB5IF, RAB7A, RABGGTB, RABL6, RAC1, RAC2, RAC3, RACK1, RAD21, RAD23A,
RAD51, RAD51C, RAE1, RAN, RANBP1, RANGAP1, RAP1GDS1, RASSF1, RBBP4, RBBP7, RBM25, RBM3, RBMX, RBX1, RCC1, RCC1L, RCC2, REEP5, RELN, REXO2, RFC2, RFK, RGS10, RHAG, RHOA,
RHOBTB3, RHOC, RHOT2, RIDA, RILPL1, RILPL2, RMI2, RNF10, RNF5, RNF7, RNF8, RNPEP, RNU7-1, RPA1, RPA2, RPA3, RPIA, RPL10, RPL10A, RPL11, RPL13, RPL13A, RPL14, RPL14P1, RPL15,
RPL17, RPL17-C18orf32, RPL18, RPL18A, RPL21, RPL22, RPL23, RPL24, RPL24P4, RPL26L1, RPL27, RPL27A, RPL30, RPL31, RPL34, RPL35A, RPL37, RPL37A, RPL38, RPL39, RPL4, RPL41, RPL5, RPL5P1, RPL8,
RPL9, RPLP0, RPLP1, RPN1, RPN2, RPS10, RPS10-NUDT3, RPS12, RPS13, RPS14, RPS15A, RPS16, RPS18, RPS19, RPS19BP1, RPS20, RPS21, RPS23, RPS25, RPS27A, RPS29, RPS3, RPS3P3, RPS4X, RPS5,
RPS6, RPS6KB2, RPS7, RPS8, RPS9, RRM1, RRM2, RSKR, RSL24D1, RTCA, RTCB, RTF2, RTN3, RTN4, RUVBL1, SACK1A, SAE1, SAP30, SARAF, SARS1, SAT1, SBNO1, SCARB2, SCCPDH, SCD,
SCP2, SDCBP, SDHA, SDHC, SDHD, SEC11A, SEC13, SEC23B, SEC24C, SEC31A, SEC61A1, SEC61B, SEC61G, SELENOH, SEM1, SENP3-EIF4A1, SEPTIN2, SEPTIN7, SEPTIN8, SEPTIN9, SERBP1, SERINC1, SERINC3, SERP1, SF3A1,
SF3A3, SF3B1, SF3B3, SFPQ, SFT2D1, SFXN1, SFXN4, SHISA5, SHMT2, SIRT6, SKP1, SLC18B1, SLC1A5, SLC20A1, SLC25A1, SLC25A13, SLC25A3, SLC25A5, SLC25A6, SLC2A1, SLC35F2, SLC39A7, SLC43A3, SLC6A6, SLC6A8,
SLC9D1, SMARCA4, SMARCC1, SMARCE1, SMC1A, SMC3, SMC4, SMC6, SMS, SNAP23, SND1, SNHG16, SNHG29, SNHG32, SNHG5, SNHG6, SNHG7, SNHG8, SNRNP200, SNRNP27, SNRNP40, SNRPB, SNRPB2, SNRPC, SNRPD1,
SNRPD2, SNRPD3, SNRPE, SNRPF, SNU13, SNX2, SNX3, SNX4, SOD1, SOD2, SPAG7, SPCS1, SPDYA, SPG11, SPIDR, SPTA1, SQSTM1, SREBF2, SRGN, SRI, SRP14, SRP68, SRP72, SRP9, SRPK1,
SRPRA, SRRM2, SRSF1, SRSF2, SRSF3, SRSF4, SRSF7, SRSF9, SSB, SSR1, SSR2, SSR3, SSRP1, SSU72, SSX1, ST13, STAG2, STAR, STARD7, STAT2, STAT3, STAT5A, STAT5B, STAU1, STMN1,
STOML2, STRAP, STX12, SUB1, SUCLA2, SUCLG1, SUMF2, SUMO3, SUPT16H, SUPT4H1, SUPT5H, SUPT6H, SYF2, SYNGR2, TAF11, TAF15, TAF9, TAGLN2, TALDO1, TAPBP, TARS1, TAX1BP1, TBC1D7, TBCD, TBL3,
TCEAL9, TCF25, TCP1, TERF2IP, TFDP2, TFG, TFRC, TGIF2-RAB5IF, THG1L, THOC2, THOC7, THYN1, TIMM13, TIMM17A, TIMM23, TIPRL, TLN1, TM2D1, TMBIM6, TMCO1, TMEM101, TMEM106C, TMEM14C, TMEM208, TMEM214,
TMEM219, TMEM258, TMEM9, TMEM98, TMOD1, TMPO, TMX2, TOMM20, TOMM22, TOMM34, TOMM6, TOMM7, TOMM70, TOP1, TOP2A, TOP2B, TOP3B, TP53BP1, TPD52L1, TPGS2, TPI1, TPMT, TPP1, TPT1, TPX2,
TRA2B, TRAFD1, TRAPPC11, TRAPPC4, TRAPPC6A, TRIM28, TRMT112, TRMT1L, TSEN34, TSG101, TSLIG3B, TSN, TSPAN3, TSR1, TSR2, TTC3, TTLL12, TUBA1A, TUBA1B, TUBA1C, TUBB, TUBB2A, TUBB4B, TUBB6, TUFM,
TWF2, TWSG1, TXNDC17, TXNDC5, TXNIP, TXNL1, TXNL4A, TXNRD1, TXNRD2, TYMS, TYW3, U2SURP, UBA2, UBAC1, UBAP2, UBAP2L, UBB, UBC, UBE2B, UBE2D3, UBE2E1, UBE2I, UBE2M, UBE2T, UBE2V2,
UBLCP1, UBR4, UBR5, UBR7, UCHL5, UCP2, UNG, UQCR10, UQCRB, UQCRC2, UQCRFS1, UQCRH, UROD, USP14, USP16, USP34, USP39, USP48, USP5, UTP6, VAMP7, VAPA, VARS1, VARS2, VAT1,
VBP1, VCP, VDAC1, VDAC2, VDAC3, VIM, VPS35, VRK1, VTA1, VTI1B, VWDE, WARS1, WDR1, WDR12, WDR18, WDR4, WDR76, WDTC1, WNK4, WRAP73, WRNIP1, WSB2, XPO1, XPO5, XPO7,
XPOT, XRCC5, XRCC6, XRN2, YARS1, YBX1, YBX3, YDJC, YIPF3, YIPF4, YKT6, YME1L1, YWHAB, YWHAE, YWHAH, YWHAQ, YWHAZ, ZC3H15, ZFAND1, ZFAS1, ZFR, ZMAT2, ZNF277, ZNHIT1, ZNHIT3,
ZPR1

RNA-binding protein and cell line: SUB1 HepG2
